GO term: spermatid nucleus elongation
Species: Mus musculus
Database: Gene Ontology annotations
Description: The change in shape of the spermatid nucleus from a spherical structure to an elongated organelle, during the latter part of spermatid differentiation.
Identifier: GO:0007290
Synonyms: spermatid nuclear elongation
Parent terms: is a nucleus organization; part of spermatid nucleus differentiation
Aspect: biological process
Evidence codes: IBA biological aspect of ancestor; IMP mutant phenotype; ISO sequence orthology; ISS sequence or structural similarity

Genes annotated directly (6):
- Cfap61 (cilia and flagella associated protein 61): acts upstream of or within, IMP (occurs in spermatid) PMID:36659204
- Dmrtc2 (doublesex and mab-3 related transcription factor like family C2): acts upstream of or within, IMP PMID:17098235
- H1f7 (H1.7 linker histone): involved in, IMP PMID:15710904
- Ift88 (intraflagellar transport 88): acts upstream of or within, IMP (occurs in spermatid) PMID:21337470
- Kdm3a (lysine (K)-specific demethylase 3A): acts upstream of or within, IMP (occurs in spermatid) PMID:17943087
- Tnp1 (transition protein 1): involved in, ISS; IBA; ISO
